# Tooth Loss

Organism: Homo sapiens
Source: Harmonizome dataset DisGeNET Gene-Disease Associations
Set type: disease
Association: gene-disease associations curated from genetic association studies
Measurement: genetic association by data aggregation from genome-wide association and other genetic association studies

Genes (47):
- VCAM1 (vascular cell adhesion molecule 1)
- CASP3 (caspase 3)
- EDAR (ectodysplasin A receptor)
- COTL1 (coactosin like F-actin binding protein 1)
- TNF (tumor necrosis factor)
- IFIH1 (interferon induced with helicase C domain 1)
- OGG1 (8-oxoguanine DNA glycosylase)
- FGFR1 (fibroblast growth factor receptor 1)
- CRP (C-reactive protein)
- CEBPZ (CCAAT enhancer binding protein zeta)
- ORM1 (orosomucoid 1)
- MBL2 (mannose binding lectin 2)
- ALB (albumin)
- PAX9 (paired box 9)
- SERPINF2 (serpin family F member 2)
- VDR (vitamin D receptor)
- VSX1 (visual system homeobox 1)
- APOE (apolipoprotein E)
- APP (amyloid beta precursor protein)
- IL1A (interleukin 1 alpha)
- IL37 (interleukin 37)
- HPD (4-hydroxyphenylpyruvate dioxygenase)
- VEGFA (vascular endothelial growth factor A)
- AGO2 (argonaute RISC catalytic component 2)
- CCN6 (cellular communication network factor 6)
- TLR9 (toll like receptor 9)
- MAPK14 (mitogen-activated protein kinase 14)
- CTSC (cathepsin C)
- EDA (ectodysplasin A)
- OTOR (otoraplin)
- IL6 (interleukin 6)
- SYP (synaptophysin)
- B2M (beta-2-microglobulin)
- CALML3 (calmodulin like 3)
- CSRP3 (cysteine and glycine rich protein 3)
- GDF15 (growth differentiation factor 15)
- ESR1 (estrogen receptor 1)
- BMP4 (bone morphogenetic protein 4)
- AGXT (alanine--glyoxylate aminotransferase)
- MGP (matrix Gla protein)
- SFRP5 (secreted frizzled related protein 5)
- WNT10A (Wnt family member 10A)
- VCAN (versican)
- MSX1 (msh homeobox 1)
- AXIN2 (axin 2)
- UBXN11 (UBX domain protein 11)
- IL1B (interleukin 1 beta)

Link: https://www.disgenet.org/browser/0/1/0/C0080233
